Organism: Caenorhabditis elegans
Source: Gene Ontology annotations
Aspect: biological process
Evidence codes: IMP mutant phenotype

Genes annotated directly (1):
- mcu-1 (Calcium uniporter protein, mitochondrial): involved in, IMP PMID:25313960

Further genes annotated to more specific terms (2):
- zmp-2 (Matrix metalloproteinase-B)
- vit-6 (Vitellogenin-6)

GO term: regulation of reactive oxygen species biosynthetic process
Any process that modulates the frequency, rate or extent of reactive oxygen species biosynthetic process.
Identifier: GO:1903426
Synonyms: regulation of reactive oxygen species anabolism; regulation of reactive oxygen species biosynthesis; regulation of reactive oxygen species formation; regulation of reactive oxygen species synthesis
Parent terms: is a regulation of biosynthetic process; is a regulation of reactive oxygen species metabolic process
Regulates: regulates reactive oxygen species biosynthetic process
Child terms with annotated genes: negative regulation of reactive oxygen species biosynthetic process (2)
